Kinase: MOK (MOK protein kinase)
Species: Homo sapiens
Database: KEA3, GTEx.coexp library
Content: genes co-expressed with the kinase across GTEx samples

Co-expressed genes (300):
ABCA17P, ADAD2, ADAM32, AGBL2, AGBL5, AK8, ANKRD30BL, ANKRD42, ANKRD45, ARMC2, ARMC3, ATXN2L, B9D1, BRD8, BSN-DT, BTG4, C16orf90, C16orf96, C1orf141, C20orf96, C5orf47, C9orf43, CATSPERD, CATSPERE, CATSPERT,
CCDC136, CCDC157, CCDC158, CCDC180, CCDC181, CCDC188, CCDC24, CCDC33, CCDC34, CCDC40, CCDC42, CCDC74A, CCDC74B, CCDC87, CCDC89, CCER1, CDIPTOSP, CENPS, CEP43, CETN3, CFAP107, CFAP184, CFAP206, CFAP210, CFAP221,
CFAP251, CFAP276, CFAP298, CFAP300, CFAP36, CFAP43, CFAP46, CFAP53, CFAP57, CFAP96, CFAP99, CHCT1, CIBAR1, CLBA1, COPRS, COX8C, CT75, DAW1, DBF4B, DDX25, DDX4, DEUP1, DHX30, DMRTB1, DMRTC2,
DNAAF1, DNAAF3, DNAAF8, DNAH14, DNAI1, DNAI2, DNAI4, DNAI7, DNAJC5G, DNAL4, DNALI1, DPCD, DPY19L2P2, DRC1, DRC10, DRC2, DRC5, DRC7, DSCR8, DUSP15, DYNLRB2, DZANK1, DZIP3, EFCAB10, EFCAB6,
EID3, EIF4G3, ELP5, EXD1, FAM186B, FAM225A, FAM225B, FAM227A, FAM229B, FAM53A, FANK1, FBF1, FBXO15, FBXO24, FER1L5, FHAD1, FKBP6, FNDC11, GARIN5A, GAS2L1P2, GDF9, GGA1, GLB1L, GLIPR1L2, GPR135,
GPR137, GRK4, GSTM3, HDGFL1, HORMAD2, HSF2BP, HYDIN, IFT122, IFT172, IFT22, IFT88, IHO1, IQCC, IQCE, IQCH, IQUB, IZUMO4, JHY, KASH5, KCTD19, KDM4D, KIF24, KIF9, KLHDC9, KRABD1,
LCA5L, LEF1-AS1, LEKR1, LIAT1, LIN28B, LINC00567, LINC01206, LINC01815, LINC02076, LINC02901, LMLN, LRRC27, LRRC36, LRRC37A3, LRRC37A6P, LRRC46, LRRC56, LRRC73, LRRIQ1, LRRIQ3, LRTOMT, LZTFL1, MAEL, MAJIN, MARCHF10,
MARCHF11, MDH1B, MEIG1, MEIOB, MEX3B, MLF1, MNS1, MORN2, MOV10L1, MROH7, NDUFAF3, NME5, NPAP1, NRAV, NUP210L, ODAD2, ODAD4, ODF2, OSCP1, PACRG, PACRGL, PCSK4, PDXK, PFN4, PHF7,
PHKG2, PIERCE1, PIH1D2, PJVK, PLCH1, POMT2, PPIL6, PPP1R42, PRR19, PRRC2A, PTDSS2, PWRN1, QRICH2, RBMXL2, REC114, RFX4, RGS22, RIBC1, RIBC2, RNF17, ROPN1, RPGRIP1L, RPL10L, RSPH6A, RUVBL2,
SAMD15, SAXO4, SCAND3, SLC9B1, SLC9C2, SMKR1, SPA17, SPACA1, SPACA9, SPAG6, SPATA17, SPATA20, SPATA22, SPATA31C1, SPATA31C2, SPATA33, SPATA4, SPATA7, SPESP1, SPINK2, SPMIP6, SRRM2-AS1, SRRT, SRSF12, SSX2IP,
STK31, STK33, STK36, STKLD1, STPG1, STPG3, SUGP2, SUPT5H, SWI5, SYCE1, SYCE3, SYNGR4, TAF7L, TBL2, TCAM1P, TDRD5, TEKT2, TEKT3, TMEM191C, TMEM232, TOMM34, TSGA10, TSNAXIP1, TSPYL5, TTC12,
TTC21A, TTC23L, TTC29, TTLL10, TTLL13, TTLL6, TUBB4B, USP29, VWA3B, WDR87, WDR90, WDR93, WDR97, YBX2, ZC2HC1C, ZC3H14, ZFHX2, ZMYND10, ZMYND12, ZNF473, ZNF541, ZNF560, ZNF571-AS1, ZPBP, ZPBP2
